# RUNX3 (RUNX family transcription factor 3)

Organism: Homo sapiens
Source: ChEA3 tissue library, heart
Content: genes co-expressed with the factor in samples of this tissue

Co-expressed genes (300):
IGLV1-44 IGKV2-30 PRF1 CTD-2007N20.1 CD8A CCL24 SLC6A1 TMC8 RP11-290L7.3 KLK1 CIMAP1B NRN1 SLCO1C1 C6orf136 SCN4B MROH5 SOX10 CD74 GRIN3A RPS20P31 TMEM150B NKG7 HLA-DMA TMEM205 HLA-DPA1
FABP5 GOT2 NDUFB10 CLYBL UBE2D1 MPZ DBNDD2 PNPLA2 GIPC3 PTGDS PTP4A3 TRPM2 CD5 DLL1 CD52 GZMH MPC1 HLA-DRA ARHGAP27 TMEM120A CPLX1 VAMP2 CD8B LTBP4 TMEM143
ISCA1 USP32P3 MRPL16 FXN BSG RILP CKM ECHS1 SLC25A11 IFITM1 QDPR MDH2 POLR2I RHOB ACSS1 ITGB7 NDUFB4 SUCLG2 DYNLL2 HLA-DPB1 MLX CMPK2 RAB6B GZMK APOO
ANKRD29 ARHGEF15 UBE2B ATPAF1 KLRF1 COX4I1 EIF4E3 PTPRCAP SLX9 CH507-9B2.1 TMEM273 CBFA2T3 TNFSF12 COX5A SDHB NDUFC1 SPNS2 NHERF2 PHYH DMAC2 TRBC1 EFHD1 PCDHB4 CRYM EIF3K
ESAM HLA-A CA4 CNNM4 HINT2 SIRT3 BHLHE22 SYPL1 COX6A2 RSAD1 COQ2 PDHA1 ARRB2 GZMB MRPL38 IDH3G VDAC2 UQCRFS1 TRGC1 NDUFA8 RENBP RAMP3 ATP1A3 CX3CL1 PPP1R13L
MRPS18B HSPB8 CHCHD4 CD3D MSRB2 BCKDK ECRG4 NDUFS2 CDK18 MRPL34 HHATL RTN4IP1 DDO TRGC2 HAX1 COX4I2 TP53INP2 REEP5 HSPB6 EIF1B CHCHD10 MRPL12 LYNX1 CKMT2 ARMH3
HSD17B8 HCCS PRKACA ST6GALNAC2 F8A1 GNLY IL2RG CARD10 CMC4 ANKRD65 TMEM109 AQP1 AS3MT GHITM FBXW4 MPC2 GOT1 PEBP4 IGKV1-17 CYC1 UBE2QL1 NDUFB8 SUCLG1 CHPT1 MT-ND2
PKIG CD300LG HLA-E CCL4 MRPS24 RAB20 CD86 MRPS12 HTRA3 PEBP1 GNG7 MRPL24 GRPEL1 ACO2 COX10 SDR39U1 PDHB BDH1 RNASE1 CD2 KCNQ4 SH2D1A ADA2 S100A1 AGT
RNF208 TOMM40L SGCG ENTPD2 MARCHF2 ATP5PO HVCN1 HPCAL1 ATP5MC1 ASB10 NDUFA10 NDUFB9 EIF3EP1 CHRD FXYD1 SLC25A28 TAFAZZIN MSRA SGCA AK3 DNAJC19 NFS1 CAMTA1 ERCC1 PIK3R5
MT-ND4 MYPOP SDHD NDUFS3 DENND4B LDHD FAHD2CP ATP5IF1 SLC6A8 XTBD1 TNNI3 AURKAIP1 COQ3 RPIA EFCC1 CKB MYZAP SLC25A4 DTX1 SIGIRR CMA1 SH3RF2 FN3K NDUFS8 HIBADH
MYH14 CIDEB DUSP8 PLXDC1 SDHA ECSIT VEGFB BABAM2 PDGFB MACROD1 ECH1 NDUFA6 TCN2 LMBRD1 VDAC1 CBX7 ATP5F1D FCER1A SMCO1 GPRC5B PMP22 DCXR CLEC4F HADHB PILRA
AGAP2 SNRPN RASGRP2 DNPEP LCP2 MYH7 GJA4 RNF112 GSN ISM1 PEX7 DLD GNA15 SH3GL2 SEMA3G ACAA2 C1orf115 EEF1A2 USF2 ADRA2C SMTN SHISA8 FAM50B ADSS1 OXA1L
